Organism: Xenopus laevis
Source: Alliance of Genome Resources disease annotations
Evidence codes: IEA electronic annotation

Associated genes (1):
- stag3.L (STAG3 cohesin complex component L homeolog): implicated via orthology, IEA based on STAG3 (Hsa)

Disease: spermatogenic failure 61
A spermatogenic failure that is characterized by male infertility due to nonobstructive azoospermia with complete meiotic arrest at the primary spermatocyte stage that has material basis in homozygous or compound heterozygous mutation in the STAG3 gene on chromosome 7q22.1.
Identifier: DOID:0112350
Synonyms: SPGF61
Parent terms: is a autosomal recessive disease; is a spermatogenic failure; is a azoospermia
